Organism: Homo sapiens
Source: Human Phenotype Ontology gene annotations

Genes with this phenotype in their diseases (1):
- SLC18A2 (solute carrier family 18 member A2): brain dopamine-serotonin vesicular transport disease (OMIM:618049)

Phenotype: Decreased urinary dopamine level
The concentration of dopamine in the urine, normalized for urine concentration, is below the lower limit of normal.
Identifier: HP:6000751
Parent terms: is a Decreased urinary catecholamine concentration
